Set: IFH1
Species: Saccharomyces cerevisiae
Database: YeastEnrichr library GO Biological Process 2018
Set type: genes annotated to a Gene Ontology biological process

Genes (40):
ARP4, AZF1, CDC36, CDC39, CKS1, CLN3, CRZ1, CUP2, ELP2, ELP3, ELP4, ELP6, FUN19, GAT2, HCM1, HIR1, HMLALPHA1, HSL7, IKI3, IME1, LEU3, MAL33, NHP10, NOT3, NPL6,
NUP100, OPI1, RAD3, REB1, ROX3, RSF2, SPN1, SRB2, SRB4, SRB5, SRB7, SWD1, TAF7, YOR338W, YPR196W
